Gene set: LINC01902
Species: Homo sapiens
Database: Enrichr library lncHUB lncRNA Co-Expression
Set type: genes whose expression correlates most with the named gene across public RNA-seq samples
Resource: https://amp.pharm.mssm.edu/lnchub/

Genes (100):
KIF1A, SCN3B, HCN1, VWA5B2, IDS, TUB, TMEM145, MLLT11, BSCL2, CELF6, MAP6, B4GAT1, HNRNPUL2-BSCL2, TCEAL6, DMRTC1B, REEP2, RET, STMN2, TMOD1, TCEAL7, KCNG4, CYB561, DKK3, ATP1A3, NYAP1,
KCNH5, TPBGL, JAKMIP1, GNG4, AP3B2, GPRASP2, GPRASP1, PTPRN, SKOR1, CHGB, RIMBP2, NDRG4, TSTD2, APLP1, FAIM2, DRD2, CHRNA3, ELAVL4, DGKK, MRAP2, AKAIN1, CACNA1B, ARC, TAGLN3, SCG5,
RUNDC3A, FRRS1L, CELF3, TMEM63C, SLC24A2, TMIE, PAK3, SCG2, TMEM179, CHGA, INSRR, DMRTC1, NGB, SLC8A2, GCH1, ZNF540, NTRK1, CACNA2D3, TMEM130, ST8SIA3, SYP, DYNC1I1, SYT4, TERF2IP, PKD1,
CALM1, UNC80, CDK5R2, INA, DISP2, CPLX2, CCDC181, RAB3C, NAP1L5, KCNQ2, CAMK2B, PCSK1N, CELF4, JPH4, ADGRA1, SPOCK3, TH, BEX1, BEGAIN, PSD, FAM163A, UCHL1, RIPPLY2, SHF, TSPYL2
